PLK5 (polo like kinase 5 (inactive))
Homo sapiens, KEA3, ARCHS4.coexp library

Content: genes co-expressed with the kinase across public RNA-seq samples

Co-expressed genes (300):
LGI3, NDRG2, DYNLL2, THRA, APLP1, RRP9, SNCB, USP17L12, REXO1L8P, PRRT2, PPFIA3, DNAJC6, MAPRE3, JPH3, PHYHIP, PSD, REEP2, MYOC, PACSIN1, SCN4B, MROH5, KIF1A, CAMKK2, CPLX1, H3P26,
PIANP, SKOR1, DAB2IP, PRKCG, KCNJ4, NRARP, ABCA2, TPRN, KCNC3, RAF1P1, MAPK8IP3, OGDHL, ATP1B2, USP17L16P, ARC, MDGA1, GABRA6, NCDN, KLC2, ADGRB1, GALNT9, VAMP2, CCDC12, VCY1B, SLC17A7,
LMTK3, DIRAS2, KCNT1, H3-4, CDK5R1, USP17L19, RIMS3, MAP1A, KCNS1, VCY, CDK5R2, PTGDS, ZBTB18, SLC8A2, PLEKHB1, ADGRL1, OR2A14, RAP1GAP, JPH4, MGAT5B, SEPTIN5, SYN2, OR11G2, SPSB3, TMEM179,
COL4A3, CADM3, KIAA0513, SLC25A23, PRKAR1B, SCN2B, SLC16A1P1, KCNA2, DLG4, CYP2C58P, RBFOX3, PPP2R5B, GNAO1, DNAJB2, LRP3, IGSF8, CLUHP4, ARHGEF25, H4C10P, MEGF8, OR2V2, GABRD, CLIP3, SLC22A17, GRM4,
ARHGEF4, GRIN2C, KRABD5P1, COL20A1, KIF5A, RUNDC3A, ATOH7, TMEM59L, SCAMP5, USP32P3, NGEF, AJAP1, NYAP1, SAFB2, SYT2, SRCIN1, STX1B, ADCY1, APBB1, CBLN3, DNM1, PIP5K1C, RNF112, MGARP, KNDC1,
RGS11, KCNK4, STXBP1, TMEM151B, CAMK2B, SAMD14, USP17L21, RBFOX1, SULT4A1, NRXN2, NF1P11, PRKCZ, NAPB, NLGN2, USP17L13, RIMS4, PPP2R2C, SNPH, NAP1L2, PALM, OXT, SEZ6L2, ART2P, NFASC, CBLN1,
SLC4A11, MAGEA7P, SCN1B, PAQR6, GRIN1, NPTX1, MAPT, RAB3A, SEPTIN3, CADM4, GPR158, GABBR1, OR5B3, CA11, OPCML, USP17L15, PKD1, PDZD4, PRRT1, KCNC1, TUBBP8, ADAM11, KCNQ2, ATP1A3, LCNL1,
SEPTIN4, ELOA3P, UNC5A, TMEM178A, FBXO44, TEF, LMX1B, CPLX2, FAM131B, HCN2, PDXP, SSU72L2, ATP2B3, COL8A2, LMTK1, TMEM247, METRN, VN1R17P, CACNG7, TPPP, KCTD2, CBX7, TTC9B, TULP2, STMN3,
BRSK2, SPTBN2, DLGAP3, CEND1, SLC4A3, CLSTN1, IER5L, TMEM130, NCS1, AQP7P3, MTURN, GIT1, SPATA31E3P, POU3F1, BSN, NDNF, PPFIA4, TAFA5, SH3GL2, FAIM2, LRRC4B, PLEKHG5, TMEM151A, HRH3, B4GALNT4,
ADGRB2, EGLN3, LYNX1, OR4T1P, SYNGR1, SV2A, RPH3A, TRIM75, H2BC20P, CHRD, HPCAL4, TTBK1, CLSTN3, SLC12A5, GPR162, MCF2L, HPDL, SNAP91, FBXL16, SNAP25, SRRM3, GADD45B, EPB41L1, IGKV2-19, ARHGAP33,
PRR35, H2BC3, GDI1, GRAMD1B, IQSEC3, KCNJ9, CRTC1, TSPY6P, DUSP8, BRSK1, B3GAT1, FGF10, HYAL1, MAPK8IP1, MTSS2, NDRG4, OLFM1, ENO2, SLC6A17, NXPH3, ATP2B2, PAICSP2, CAMK2A, TUBB4A, ITM2C,
COL4A4, RAB6B, GAS7, MGAT3, SYP, CALM3, MED9, HNRNPLP1, SYN1, USP17L17, CNTNAP1, SPTBN4, PNMA8B, ASPNAT, CLCN4, ADAM22, KCNH3, MAPK8IP2, UNC13A, SEPTIN8, ACAP3, OR8A3P, CDH22, IGKV2D-19, CERS1
